Organism: Staphylococcus aureus USA300
Source: iModulonDB, dataset staph_precise165
Method: independent component analysis of an RNA expression compendium
Expression variance explained: 0.90%

Member genes:
- deoD (USA300HOU_RS00720): purine-nucleoside phosphorylase [Nucleotide transport and metabolism]
- xpT (USA300HOU_RS02055): xanthine phosphoribosyltransferase [Nucleotide transport and metabolism]
- pbuX (USA300HOU_RS02060): xanthine permease [Nucleotide transport and metabolism]
- guaB (USA300HOU_RS02065): IMP dehydrogenase [Nucleotide transport and metabolism]
- guaA (USA300HOU_RS02070): GMP synthase (glutamine-hydrolyzing) [Nucleotide transport and metabolism]
- glnR (USA300HOU_RS06585): MerR family transcriptional regulator [Transcription]
- glnA (USA300HOU_RS06590): glutamine synthetase [Amino acid transport and metabolism]
- USA300HOU_RS06595: hypothetical protein

iModulon: Purine iModulon
Regulator: Purine
Function: AA/Nucleotide Metabolism
Category: regulatory
Overlap with the known regulon: precision 50%, recall 100%
